microRNA set: trigeminal ganglion development (GO:0061551)
Species: Homo sapiens
Database: miEAA, GO Annotations indirect mature

microRNAs (122):
- hsa-miR-548aj-3p
- hsa-miR-548y
- hsa-miR-30a-5p
- hsa-miR-664a-5p
- hsa-miR-432-3p
- hsa-miR-188-3p
- hsa-miR-548au-5p
- hsa-miR-198
- hsa-miR-7849-3p
- hsa-miR-6781-3p
- hsa-miR-939-3p
- hsa-miR-548n
- hsa-miR-548c-3p
- hsa-miR-656-5p
- hsa-miR-3064-5p
- hsa-miR-30d-5p
- hsa-miR-548x-3p
- hsa-miR-149-5p
- hsa-miR-548o-5p
- hsa-miR-6817-3p
- hsa-miR-4645-5p
- hsa-miR-4641
- hsa-miR-4252
- hsa-miR-5586-3p
- hsa-miR-6514-5p
- hsa-miR-548j-5p
- hsa-miR-192-5p
- hsa-miR-5189-5p
- hsa-miR-548j-3p
- hsa-miR-548i
- hsa-miR-766-3p
- hsa-miR-3151-3p
- hsa-miR-3912-5p
- hsa-miR-4727-3p
- hsa-miR-19b-3p
- hsa-miR-548ap-5p
- hsa-miR-101-3p
- hsa-miR-6720-5p
- hsa-miR-4460
- hsa-miR-548ay-5p
- hsa-miR-548t-5p
- hsa-miR-548ad-5p
- hsa-miR-122b-5p
- hsa-miR-605-5p
- hsa-miR-4724-5p
- hsa-miR-130b-3p
- hsa-miR-153-3p
- hsa-miR-548h-5p
- hsa-miR-548ac
- hsa-miR-365a-3p
- hsa-miR-196a-3p
- hsa-miR-7110-3p
- hsa-miR-548ae-3p
- hsa-miR-548t-3p
- hsa-miR-548a-5p
- hsa-miR-30e-5p
- hsa-miR-6869-5p
- hsa-miR-124-3p
- hsa-miR-6860
- hsa-miR-496
- hsa-miR-1227-3p
- hsa-miR-661
- hsa-miR-548ab
- hsa-miR-6849-5p
- hsa-miR-508-5p
- hsa-miR-4793-3p
- hsa-miR-548am-5p
- hsa-miR-6873-3p
- hsa-miR-144-3p
- hsa-miR-3942-3p
- hsa-miR-4673
- hsa-miR-548aq-5p
- hsa-miR-3187-5p
- hsa-miR-6787-3p
- hsa-miR-548bb-3p
- hsa-miR-548c-5p
- hsa-miR-6849-3p
- hsa-miR-4668-3p
- hsa-miR-559
- hsa-miR-548ah-3p
- hsa-miR-582-5p
- hsa-miR-548b-5p
- hsa-miR-30c-5p
- hsa-miR-548ae-5p
- hsa-miR-3129-3p
- hsa-miR-548d-5p
- hsa-miR-5583-5p
- hsa-miR-4670-3p
- hsa-miR-548am-3p
- hsa-miR-410-3p
- hsa-miR-6512-3p
- hsa-miR-548ap-3p
- hsa-miR-6504-3p
- hsa-miR-3152-5p
- hsa-miR-4423-5p
- hsa-miR-6771-3p
- hsa-miR-548ak
- hsa-miR-30b-5p
- hsa-miR-6504-5p
- hsa-miR-548aa
- hsa-miR-3681-5p
- hsa-miR-548aq-3p
- hsa-miR-365b-3p
- hsa-miR-612
- hsa-miR-548h-3p
- hsa-miR-548as-5p
- hsa-miR-1285-3p
- hsa-miR-885-5p
- hsa-miR-215-5p
- hsa-miR-4653-3p
- hsa-miR-1279
- hsa-miR-4794
- hsa-miR-548ar-5p
- hsa-miR-2682-3p
- hsa-miR-548bb-5p
- hsa-miR-548az-5p
- hsa-miR-6836-3p
- hsa-miR-548w
- hsa-miR-320a-3p
- hsa-miR-548z
- hsa-miR-7703
- hsa-miR-548d-3p
